Organism: Candida albicans SC5314
Source: Gene Ontology annotations
Aspect: molecular function
Evidence codes: IBA biological aspect of ancestor

Genes annotated directly (1):
- CAALFM_C207140WA (putative phosphoric monoester hydrolase): enables, IBA

GO term: sorbitol-6-phosphatase activity
Catalysis of the reaction: D-glucitol 6-phosphate + H2O = D-glucitol + phosphate.
Identifier: GO:0050286
Parent terms: is a phosphatase activity
